# PD005236

Organism: Homo sapiens
Source: Probes & Drugs

Targets (5):
- MMP2 (matrix metallopeptidase 2): biochemical pActivity 7.4
- MMP9 (matrix metallopeptidase 9): biochemical pActivity 6.18
- MMP13 (matrix metallopeptidase 13): biochemical pActivity 7.19
- MMP3 (matrix metallopeptidase 3): biochemical pActivity 7.24
- MMP1 (matrix metallopeptidase 1): biochemical pActivity 5.48
